cardiovascular system development (GO:0072358)
Danio rerio, FishEnrichr library GO Biological Process 2018

Set type: genes annotated to a Gene Ontology biological process

Genes (51):
cyp26c1, pdcd10a, fkbpl, phactr1, itga5, rbm24b, nrp1a, etsrp, eif3ha, appb, mcamb, ap1g1, sirt1, nxn, iqsec1a, appa, reck, spega, bmpr2b, ap1g2, ntn1a, mat2aa, scrib, glrx2, vegfaa,
nr2f1b, f2r, flt4, foxc1a, f3b, rbm24a, dab2, ndufb11, padi2, nr2f1a, med23, pdcd10b, cyp26a1, itgb8, hdac9b, spns2, foxc1b, ubiad1, enpp2, angpt2b, bmpr2a, tars1, iqsec1b, slc2a10, fam43b,
tnfrsf1b
